Organism: Homo sapiens
Source: Harmonizome dataset GWASdb SNP-Phenotype Associations
Set type: phenotype
Association: gene-phenotype associations by manual GWAS curation
Measurement: genetic association by data aggregation from genome-wide association and other genetic association studies

Genes (1636):
TAS2R38, MYRF, FHIT, RBFOX1, CSMD1, GRIN2A, ASTN2, CTNND2, NRXN1, DLGAP1, RYR2, TSBP1, CACNA1C, GRID1, FHOD3, ITIH3, TRIM26, CDH13, GLIS3, CNTNAP2, OXR1, NKAIN3, NKAIN2, GRM8, ANK3,
DPYD, CNNM2, CENPC, WWOX, CDKAL1, GPC5, MACROD2, TENM2, MAGI1, SDK1, TAP2, GRM5, MCC, CRHR1, CTNNA2, GRM7, SYNE1, PRDM16, TENM4, MICAL2, NOTCH4, RBMS3, MIR137HG, TIAM1, FAM171A1,
ASIC2, ELMO1, TMEM108, TMEM132D, HLA-DQA1, GPC6, TRIM9, TCF4, FSTL5, GFRA1, CACNB2, GRID2, AGBL1, PDE4B, NPAS3, MRPL24, CTNNA3, RIT2, MDGA2, LRP1B, TRPM8, CEP112, PTPRD, EGFLAM, PDE4D,
SGCZ, VAT1L, LRRK2, NALF1, CAMTA1, TMEM131L, NTRK3, RYR3, ANKS1B, KLF12, HBB, NOX4, CCDC68, CCSER1, CNTN5, CA10, SLC24A3, PHF20, NOL4, ADAMTSL1, ADAMTSL3, ACSS1, ADARB2, PRKN, DAB1,
GABRG3, NAV2, PALLD, GRIK2, ANO3, VAV2, CSMD3, PPP2R2B, CNTNAP5, LRRC4C, RORA, CTIF, UST, GRIK1, JAKMIP2, BCR, CAMK1D, SNCA, ZNF804A, LOC100507377, HLA-DQA2, LRP1, ERBB4, NPFFR2, NTM,
ITGA3, CLSTN2, HDAC9, OPCML, NT5C2, GALNT14, NCKAP5, POLI, POLR1H, JPH1, PRKCH, MAD1L1, AS3MT, NT5DC1, SUN5, NALCN, PRKG1, SLC14A2, CATSPER4, FOXP1, FGF14, MAGI2, LOC643542, PRKCE, DDAH1,
TF, ZNF385D, CNTN4, ATF6, ATP8A2, GLT8D1, MYRIP, ARL15, NOS1AP, VAV1, ZYG11B, FOLR1, EPHB1, DNAH8, ATG5, WDR48, NDST3, BTNL2, RASGRF2, FADS1, KSR2, DSCAM, COX7B2, LOC401324, TANC2,
FOXP2, TMEM132B, COL13A1, LOC339166, MYO18B, DCDC2C, CDH8, PRCP, KCNMA1, NXPH1, SHISA9, ZBTB16, ERG, DMD, ADAM12, DPYSL3, DPP10, ITPR2, GABBR2, MAST4, IMMP2L, PIEZO2, PRH1-PRR4, TSHZ2, KCNIP4,
C8orf34, MUCL3, LYRM4, ROBO2, MRM2, CORO2A, PYROXD2, MAP3K7, DCLK1, APOC1, KIRREL3, DLG2, MRAS, SPPL2C, FRMD4A, HYCC1, GUCY1A2, ZNF365, TCERG1, AGTR1, LINGO2, ZNF385B, SLC24A2, NEURL1, ABCA13,
DCHS1, ANO4, UNC13C, ZMIZ1, RERE, PALB2, PTPRT, NSF, PHACTR1, MAPT-AS1, ASTN1, ENOX1, BRD2, PALS2, ATP2C2, ATXN1, MYO5B, UNC5D, MIR99AHG, OR51B5, CYB5B, PSMA5, RNGTT, SLC2A13, HLA-DRA,
TBXAS1, RAD50, DOCK2, AGBL4, LARGE1, SEMA6D, PPARA, SFRP1, SERAC1, IRAG1, MSRA, CMTM8, ESRRG, CHN2, PSD3, AGAP1, SHC4, LINC00536, CHST11, DCDC2, PARD3B, PIK3AP1, KIAA1217, PTPRG, AKAP6,
PBRM1, CACNG2, COL4A2, ANK2, SYK, MTUS1, KIF21B, NAALADL2, PDE7B, EEF1DP3, ANTXR2, ZNF423, ADAMTS16, CDH23, HINT3, CHODL, DHODH, ALK, ITIH1, TAFA1, DAP3, VDR, FRMPD2, CDK8, PCDH15,
BLMH, PTPRM, VGLL4, SEZ6L, SEMA3A, FOXN3, DDX4, CASC15, PDE10A, DYNC2LI1, RELN, SNORC, ATRNL1, RBFOX3, DGKH, FGF12, KMT2A, ADGRL3, FARP1, RGS7, SLC35F3, TSNARE1, PRUNE2, SOX5, SLC6A1,
ABCC9, STK32B, ZFHX3, ST3GAL1, STARD13, ZFYVE28, NTN4, PRNP, CMIP, PRPF3, CLEC17A, SNX29, CACNA1D, PRKAA1, LPP, SDCCAG8, MAPT, THSD4, HDAC4, GAREM1, SUGCT, ADAMTS14, SLC39A8, PHACTR2, AKAP13,
SLIT3, PLXNA2, THRB, KCNJ6, GALNT18, EPB41L4B, ERC2, AK5, KIF26B, LDLRAD4, KCNAB1, MYO10, PRRC2A, DLC1, CDKN2B-AS1, SPAG16, PARVA, SCN1A, HS6ST3, FAM135B, CDH4, CRTC3, RAI14, PDE3A, KANSL1,
PCLO, LAMP3, BORCS7-ASMT, CACNA2D1, DNAH5, CERS6, SMYD3, NEDD4L, HPSE2, MAML2, COL2A1, NGF, PID1, AUTS2, LOC400794, PLCG2, SRGAP3, CPNE4, VAV3, FRAS1, SLC9A9, RCAN3, RGS6, TTC39B, AMPH,
MGMT, NUMB, QTMAN, BTN2A1, ADCY10, SORCS1, PLCB1, ANXA10, NBEA, CADPS, SLC39A11, DAZAP1, ITPR1, SH3PXD2A, LINC00299, MAPK10, RASA3, CELF4, KANK1, SORBS1, COLEC12, LIMCH1, RSRC1, PDE1C, NWD2,
MACROD1, SLC8A1, ZNF618, DNER, CSMD2, RREB1, EYA1, ITGA11, DCC, DTNA, RAB3C, LOC284395, ANKRD44, PRKCB, SLIT2, SORCS2, FIG4, XKR4, PKNOX1, SLC22A3, ABLIM1, LARS2, PPM1H, PKHD1, HLA-F-AS1,
CLYBL, NDST4, RNF13, SLC9C2, SPTBN1, CCDC62, ATP6V1B2, ADGRB3, NEGR1, HIP1R, EML6, TTC7A, NCAM2, NFIB, PDE11A, RAMP3, NRG3, NRXN3, SPOCK1, FRY, COL19A1, EXOC4, HIVEP3, ETV6, STX8,
PM20D1, THSD7B, CREB5, GATAD2B, CDK1, MEIS2, TLL2, MTHFD1L, SPARC, WNT3, SPPL3, GABRB3, SLC25A21, MTSS1, LRMDA, BMP5, STK39, MBP, ELP1, RSU1, ADAM19, ZNF827, DIPK1A, SAMD3, MCTP1,
FBLN1, PDZK1, SLC39A1, PAG1, EPB41L3, MYO1E, KIAA1549, FRMPD4, ZFAT, ARHGEF26-AS1, NFKBIL1, SORBS2, GALNT17, PGBD1, DOCK4, SLC4A4, PCSK5, SYT1, ST6GALNAC3, HHAT, MYO3B, POU6F2, EPB41L2, LOC343052, DENND4B,
HERC6, ANKS1A, ARFGEF3, ARSB, UBIAD1, GPR156, KCND2, SPTLC1, LHFPL2, SERPINB5, OPA3, OR51F1, BTN3A2, MARCHF1, DOCK10, LAMA1, OVCH1, EPB41, COL23A1, SMG1, BICD1, PCSK6, BSN, ALOX5AP, CNTNAP4,
LTBP1, PEPD, MUC22, CUX1, CELF2, KCND3, FTCDNL1, ITIH4, ITGA8, CYRIB, TSPAN18, UBL3, NLRP3, KCNIP1, SYNPR, PIK3C2G, LOC285819, F13A1, CACNA2D4, PXDNL, GABRB1, KCNMB2, MARK2, SLC35F4, DGKB,
PRKAG2, FBN2, LINC00578, SLC1A2, LOC285692, EFNA5, PPA2, NDRG1, LEKR1, ESRRB, MEF2D, SLC38A1, NFIA, SLC22A15, HUNK, LRRC7, ADRA1B, HIVEP2, CACNA2D3, WDFY4, NCOA7, USH2A, EPHB2, OBP2A, ADAMTS6,
RPS6KA2, ADCY2, LATS2, DOCK6, ARHGAP22, LINC02694, FLJ45872, FBLN2, PIWIL4, CCDC82, SVEP1, TBL1XR1, DENND1A, ZNF638, SGIP1, GALNT13, ELP4, PREX1, FARSB, SGCD, CNTN1, CCDC184, NOS1, LSAMP, TTC33,
PIAS4, ADCY9, DNM1, TTL, ZKSCAN4, WWC3, LMAN2L, TAP1, PTPRN2, YEATS2, SGMS1, CUBN, SHLD1, CACNA1S, WASL, ZFPM2, RGL1, PTCD3, EYA4, ABCG1, CRBN, CAMKMT, LOC100294145, NBAS, FZD2,
ATP2B4, EDA, TBC1D2, SPATA13, SNX8, HHLA2, ACTN4, RIMS2, UBXN2B, TOX2, LRBA, HK1, MCCC1, SDC2, CACNA1A, APP, CFAP61, NREP, NEK4, PDE7A, JARID2, HLA-DQB2, ACSS3, CALN1, COL28A1,
IFRD1, SPTLC3, QSOX1, CRTAC1, SACS, CCDC102B, GNL3, TCERG1L, SULF2, KAT2B, FADS2, TRMT9B, BCAS1, PVT1, RERG, RIMS1, SWAP70, COL22A1, LRPPRC, SGPP2, ARHGAP44, SPCS1, TNIK, FSTL4, BARX2,
COL25A1, FUT9, TBC1D1, NUAK1, SYNGAP1, LINC03033, MOBP, TTC21B, RSPO3, MYOF, SENP7, ROR1, KCNH1, DIS3L2, ADAMTS8, ATXN7L1, CSGALNACT1, KCNQ3, ATF7, KDM4C, MECOM, WDR11, FAM110C, GABARAPL1, OTOF,
PKD1L2, SH3GL2, TLL1, MYOM2, TARBP1, RNLS, OSBPL10, SEMA5A, AOX2P, TC2N, SLCO3A1, CIMIP2C, GRM1, DOCK9, RBMS1, COL11A1, CLPTM1, NXN, PDZD2, VSIG10, RFTN1, PPAN, ARHGAP8, PCBP3, DYSF,
SLCO1B1, PLA2G4A, PSPH, RFC5, ADAMTS19, KIAA0319, ADAMTS17, PCIF1, DIP2C, BTAF1, KIF6, TRDN, TGFB1, SMAD5, PLEKHA6, LUZP2, CYP3A43, RXRG, HECW1, PTPRJ, EBF3, PHF8, DENND5B, SMOC2, TRIM2,
ADCK1, HECW2, ITGB6, KIAA0825, TNFRSF21, PSORS1C1, HCN1, TMTC1, COL4A1, SLC13A3, NUGGC, ANO6, CAPN13, PLEKHA1, KALRN, FLJ32955, DAPK1, PRKCA, JADE2, PPFIBP2, TMEM117, LAMA2, SV2C, ATP8B4, NLGN1,
ATP6V1G2-DDX39B, MTCL1, SYN3, MSI2, SLC28A3, GMDS, TOP6BL, TNR, GIGYF1, CGNL1, FNDC3B, PAPLN, BACH2, PDSS2, PLA2R1, CALCR, CDYL2, RASSF2, CMTM6, MAPRE1, TSHZ3, B3GALT5, IRAK2, AK8, HABP2,
LGR6, ZC3HAV1, KDM5B, NR5A2, EDNRA, IGFN1, PKD1L3, ST18, CRYL1, LOC100287944, MVB12B, PDZRN4, TVP23A, PREPL, FASTKD2, PLXDC2, MGAM, QPCT, SMOC1, SORL1, TRAIP, PLXNA4, SGSM3, SNAP25, ST3GAL3,
KCNN3, MYT1L, KLHL32, IQGAP2, PRSS35, SH3KBP1, FGGY, FHIP1A, PREP, IGF2R, CAMK2D, PLEKHM1, ARHGAP26, DOK6, GNAQ, SKAP1, BANK1, TRHR, MMRN1, PGPEP1, BPI, SAA2, GLI2, ABTB2, INPP5A,
BBS4, CDH12, GABRB2, ELOVL2, CADM2, PPM1E, GALNT10, ZDHHC14, PTPN14, ARHGAP24, CADPS2, MLIP, CRIM1, MGAT5B, AKAP7, SLIT1, ADGRV1, PAX5, DENND3, ABI3BP, PARD3, GALNT16, KIF26A, CHRM2, DOCK8,
MAML3, ARID1B, MROH2A, ADGB, TMEM245, SLC41A1, LOC285423, ABO, STH, ANGPT1, CARMIL1, AMBRA1, RAB11FIP4, CNNM1, FGF13, EYA2, NCALD, TTLL11, COL26A1, LOC100287329, SSBP3, NTF3, SHKBP1, DGKQ, DDX18,
TRPM3, SP2, NRG1, ANO2, EMP2, LSMEM1, MED12L, VANGL1, LAMA3, SETBP1, TGFA, RFX2, TMEM175, PCDH9, PRKD3, GLT1D1, USP10, MAPRE2, HRH4, MOXD1, SYNPO2, ZHX2, TSPAN9, PCGF3, TRANK1,
MAP3K5, TMEFF2, RPTOR, MMP16, PDGFRL, STEAP3, ARID5B, FRMD6, PCCA, GABRG1, PDGFC, DEGS2, CEMIP, RABGAP1L, NKAPL, PTPRO, AFF2, RAB3IL1, ARNT2, CCDST, FBXL18, RNF144A, SLC30A8, LINC01621, RPH3AL,
CLMN, ZNF804B, IFT88, NLRC5, PAQR5, ABCD1, PDE6C, AXIN1, SLC35H1, LRRN1, ATP8B1, LOC100507564, CRYBG1, NPAS2, LRRFIP1, SUV39H2, RPL5, PLVAP, COL27A1, PLAA, NUCKS1, CSE1L, VPS13C, SMARCAD1, MRTFA,
RASSF5, AFF3, MBNL2, LOC440040, DNM3, CHRM3, SMARCA2, SNTG2, FFAR4, STAP1, OTX2-AS1, CELF5, ZZEF1, PAK1, ZC3H12C, EEFSEC, CYTH4, ST6GAL1, IFT140, SERINC5, LIAS, RARRES1, OPRM1, PIAS3, SRR,
ARHGAP15, MAP7, ZCCHC14, TOX, CCDC60, PRDM11, GPM6A, UNC5C, SPATS2L, NRIP1, CHRNA4, DOK5, MCF2L2, PRKAR2B, GDA, CDK10, DECR1, TECRL, VWA8, PLCXD3, ITCH, TAF2, CPNE3, DRC8, CRYBB1,
ECE1, MAN2A1, PRR11, HK2, MALRD1, IL5RA, LINC02906, COMMD10, KCTD2, PHF7, LRRTM4, HECTD4, PC, DISC1, PPFIA2, TMEM132C, POC5, LINC00558, SNTB1, MGAT4C, RPL9, KLHL3, ATXN10, PRKCZ, PTPN22,
ITSN2, SLC2A9, NRP1, WWC1, FAF1, PRELID3B, LSM1, DMTF1, KCNK5, SNAP91, BMPR1B, ANKDD1B, JPH3, BTN2A2, CLNK, ZNF681, GRK5, MKLN1, CNTN6, VPS41, ADRA1A, ATL1, GRIP1, MOGAT1, WDR64,
BCAP31, RAC1, HAUS1, STAB2, PKNOX2, IGSF5, CCBE1, BASP1-AS1, FAM53B, ADAMTS2, CYFIP2, SHROOM3, HOXD-AS2, GRIA4, CCDC6, INSIG2, NLGN4X, WASHC5, SYNE2, PLPP1, BAALC, TPTE2, SERPINF2, EML5, ZFP28,
STK4, VIPR1, GRIA3, CFAP69, ABCA1, RYR1, PRIMA1, TOGARAM2, SORCS3, NSD1, TAOK2, PSAT1, RPGRIP1L, ATP6V1G2, RNF182, BCL11A, MBOAT1, CPXM2, YAE1, CBFA2T3, FURIN, DMRT1, STX18, TRIO, WHRN,
CYP39A1, MYO16, TACC1, TIAL1, MAP4K5, ING3, ZMAT4, LOC100132891, ANKRD27, CPLX2, SLC23A2, RPA1, STON2, TNNT3, FBP1, GRAP2, WIPI1, SUPT3H, MYO5A, TRIM44, GAS7, SEMA4A, POLR3B, KIFBP, MC1R,
CRACR2A, IGF2BP3, WSCD2, DLX6-AS1, RIPK2, RGS17, ATXN7, WDR37, ZNF716, PTPRR, RASIP1, TRPC7, MCTP2, SBF2, SPON1, ALDH18A1, SLC6A6, PDXDC1, FRRS1L, CASZ1, ZNF626, WRN, NR1I2, SLC4A5, IL11,
CYB5A, GPR158, CUL5, SIAE, PLCXD2, UNC13B, GRIN2B, L3MBTL4, WBP2NL, CCDC69, NFATC2, MEGF11, SEPTIN3, RGS5, WDR4, INPP4A, STK10, UOX, GORASP2, ATL2, TNRC6C, GPC3, ELOVL6, NYAP2, S100Z,
FAM47E, MMP24, SETD4, EDNRB, SPSB1, PPP1R36, WNT7A, KREMEN1, MAP3K9, SNX24, TRPM1, TRPC6, SNX13, FLNB, NID1, COP1, SH2B2, NEBL, PDE8B, BCAS3, TBC1D15, KYNU, KCNB2, PCSK2, FHIP1B,
HNRNPC, ZNF831, PEX5L, MGAT5, CRPPA, STMN4, SHC3, EIF4E3, BST1, N4BP2, LRRIQ1, FTO, EDIL3, MICU2, ITGA1, MAPK4, FOXK2, PRIM2, NAGA, CATSPERB, LMNTD1, PLCB4, THTPA, KIF5A, LRP8,
FUT4, RASGEF1C, NIBAN1, TBCD, MTMR6, HKDC1, TSHR, CHD3, PDE4C, CCDC148, BMPER, TFB1M, ACTR3B, DNAJC6, RAPGEF1, CARS2, DNM1L, LOXL2, SLC35A5, UGT2B4, DIRC3, DOCK3, STAU2, FGF10, MCCD1,
MDGA1, PLA2G4C, KIAA0040, UHRF2, PRICKLE1, BFSP2, TRPS1, FMNL2, TBC1D22A, LOC100288974, MOB3B, NF1, GRIK4, MAST2, CPQ, HACD2, FAM169BP, MPRIP, PARP15, NIN, DNAAF9, CYP2E1, HDGFL3, CNIH3, DGKI,
NCAN, TP63, ANKFN1, PCOLCE2, MYLK4, CHRNA7, TMEM51, ATP11A, FER1L6, GAK, EPHA7, TLX1NB, TAS2R19, RNF150, ACSL1, KIAA1671, CYP2C19, SLAIN1, SEL1L2, BDNF-AS, CTXN3, ZHX3, ADAMTS15, BPIFC, GTF2A1,
INTS9, MED26, MYOM3, FSHR, CDK14, DDX60L, PTPRU, CAV2, MAGOH, MXRA5, PPP3CA, SLC35D4, SLC67A2, ZNF282, HS3ST4, SERPING1, MTUS2, C1QTNF7, LY75, NTNG1, ABTB3, CDC42BPB, KLKB1, HNF4A, VTA1,
GREM2, RUNX1, ABHD16A, LCP1, AOAH, LENG8, MOV10L1, SLC38A10, PPFIBP1, KCNK1, MEGF6, CRMP1, SLC3A1, ST8SIA1, SNX10, IQCN, AKAP1, MYO3A, MICU3, ZNF512, PKIA, SYT6, ANKRD11, ATP5PD, ARHGEF3,
SERPINB11, PTK2B, KRT15, SPP2, HPGDS, EVA1C, RGS11, FBN3, WDR7, BICDL1, TTC39C, SAMD4A, LOC339622, FAM107B, CERCAM, KDM3B, ABCC6, SLC25A48, ATP2B2, CILP, TIAM2, RAD54L2, TP53BP1, SIRT3, MAMDC2,
RALGPS1, ITPRID1, REEP1, DNAH11, HMGCLL1, CFAP92, APBB2, MRAP2, MIPOL1, GALNTL6, TVP23C, BAZ1A, PREX2, OLA1, ZCCHC2, FAM81A, KDM1B, PAMR1, KHDRBS2, SPART, GATA2, TENM1, PLD1, PLCG1, CCDC85A,
PBX1, LOC646736, TMEM87B, SYNDIG1, LINC00473, SLC9A2, PLSCR4, ANGPT4, RAD18, MEST, MPO, BEAN1, TCF7L1, NCOR2, CGGBP1, ITIH5, EEPD1, MYRFL, NR3C2, NUP37, CHST3, EEA1, SYT2, LOC100506944, ITGA9,
CHL1, TACR1, DEPDC5, AFAP1, SNTG1, SAMD5, FMN1, AAK1, ZNF366, EXO1, GLCCI1, HOMER1, ENTPD6, TSPAN11, ENPP6, FLRT2, CAGE1, OR8A1, VPS8, BTRC, CNBD1, PLCH1, CTBP2, RAB38, TEAD1,
ERBIN, PIAS1, SLC37A1, PACRG, FAM163A, TXNRD2, SEL1L3, TMEM273, REC114, LOC63930, UNC13A, DDX27, ZNF71, TAFA5, VAMP4, MYH13, GOLM1, ANKS6, SPATA16, IGSF21, IRAG2, RRP1, ARMH4, JAZF1, LOC100506023,
WASF3, LOC284080, CTNNAL1, TCF12, SEMA3D, PLEKHA7, COL6A6, ZFHX2, ARHGAP10, RIN2, TUBA8, SLCO6A1, SLC5A1, TMEM267, DCBLD1, SMAD5-AS1, FAM194C, GNA14, EFCC1, NETO1, TRAM2, LAMB1, FAM110B, TNFAIP8, FOXK1,
ITGA2, DLGAP3, MPC2, ZNF85, NIPAL3, MPV17L2, RAP1B, DFFB, OR9Q1, LINC00619, CD226, SAXO2, CNDP2, MAP2K4, GAP43, CAMSAP2, AGAP11, CPSF2, KCNE1, FBLN5, PGAP2, ZEB2, RTCA, PPM1F, AP1G2,
TMEM106C, SEMA6A, DOCK1, PLEKHA5, SPEF2, FGD4, ADAMTS5, LPO, EPHX2, PAK5, MAP3K15, SUMF1, RAD51B, POLR1HASP, SH3RF1, PRR5L, ACVR2A, PALM2AKAP2, RAP1GAP, PRRC2B, EHD2, POU2F3, LMBR1, FANK1, TNNI3K,
NCAM1, SPOCK3, WIPI2, ROBO1, SRRM4, PTPRK, CCDC81, NAV3, STAB1, QTGAL, TLK1, PLD5, SLC7A11, TRAK1, HMCN1, DELEC1, GAS2, GUCY1B2, EFL1, TMEM165, DNAH17, TNFSF11, PRDM2, EYS, ARHGEF28,
ZNF592, BICC1, ITGA6, STARD9, VTI1A, ARHGEF10, USP34, ABCC1, NCSTN, DSCC1, STIM1

Gene list: abnormality of nervous system physiology
A functional anomaly of the nervous system. (Human Phenotype Ontology, HP_0012638)
Link: http://jjwanglab.org/gwasdb/gwasdb2/gwasdb2/go_trait/HP:0012638
